Organism: Homo sapiens
Source: Enrichr library GlyGen Glycosylated Proteins 2022
Set type: proteins carrying a glycan
Resource: https://www.glygen.org/

Genes (22):
- SIGLEC14 (sialic acid binding Ig like lectin 14)
- CP (ceruloplasmin)
- PDGFRB (platelet derived growth factor receptor beta)
- SERPING1 (serpin family G member 1)
- APOH (apolipoprotein H)
- CLU (clusterin)
- FBN1 (fibrillin 1)
- APOF (apolipoprotein F)
- TF (transferrin)
- ADGRL4 (adhesion G protein-coupled receptor L4)
- SERPINA1 (serpin family A member 1)
- PLXNB2 (plexin B2)
- SVEP1 (sushi, von Willebrand factor type A, EGF and pentraxin domain containing 1)
- PLD4 (phospholipase D family member 4)
- IGF2R (insulin like growth factor 2 receptor)
- CHL1 (cell adhesion molecule L1 like)
- HP (haptoglobin)
- SLC3A2 (solute carrier family 3 member 2)
- KLK3 (kallikrein related peptidase 3)
- HEG1 (heart development protein with EGF like domains 1)
- LAMA2 (laminin subunit alpha 2)
- STAB1 (stabilin 1)

Set: G86500WE
